# preribosome binding

Organism: Xenopus laevis
Source: Gene Ontology annotations
Aspect: molecular function
Evidence codes: ISS sequence or structural similarity

Binding to a preribosome.

Genes annotated directly (2):
- tma16.L (translation machinery associated 16 homolog L homeolog): enables, ISS
- cinp.S (cyclin-dependent kinase 2 interacting protein S homeolog): enables, ISS

Identifier: GO:1990275
Parent terms: is a ribonucleoprotein complex binding
